Set: negative regulation of mRNA processing
Species: Homo sapiens
Database: Harmonizome dataset GO Biological Process Annotations 2023
Description: Any process that stops, prevents, or reduces the frequency, rate or extent of mRNA processing. (Gene Ontology, GO_0050686)
Link: http://amigo.geneontology.org/amigo/term/GO_0050686
Set type: biological process
Association: gene-biological process associations from curated gene annotations
Measurement: association by literature curation

Genes (16):
- BARD1 (BRCA1 associated RING domain 1)
- C1QBP (complement C1q binding protein)
- PCBP4 (poly(rC) binding protein 4)
- PTBP1 (polypyrimidine tract binding protein 1)
- RBM20 (RNA binding motif protein 20)
- RBMX (RNA binding motif protein X-linked)
- RNPS1 (RNA binding protein with serine rich domain 1)
- SAP18 (Sin3A associated protein 18)
- SFSWAP (splicing factor SWAP)
- SRSF10 (serine and arginine rich splicing factor 10)
- SRSF12 (serine and arginine rich splicing factor 12)
- SRSF4 (serine and arginine rich splicing factor 4)
- SRSF6 (serine and arginine rich splicing factor 6)
- SRSF7 (serine and arginine rich splicing factor 7)
- SRSF9 (serine and arginine rich splicing factor 9)
- U2AF2 (U2 small nuclear RNA auxiliary factor 2)
